Organism: Homo sapiens
Source: Enrichr library BioPlex 2017
Set type: proteins that physically interact with the named protein or belong to its complex
Resource: http://bioplex.hms.harvard.edu/

Genes (14):
AOC3, BID, BLVRB, CBFB, CHMP4A, DUSP3, GSTM1, NAA50, NME2P1, PMVK, PNPO, SNX3, SPINT2, YKT6

Gene set: ARL6IP6
